histone H4K12 deacetylase activity, hydrolytic mechanism
Gallus gallus, Gene Ontology annotations

Catalysis of the reaction: histone H4 N6-acetyl-L-lysine (position 12) + H2O = histone H4 L-lysine (position 12) + acetate. This reaction represents the removal of an acetyl group from lysine at position 12 of the histone H4 protein.

Identifier: GO:0140937
Synonyms: histone deacetylase activity (H4-K12 specific); histone H4-K12 deacetylase activity
Parent terms: is a histone H4K deacetylase activity; is a histone deacetylase activity, hydrolytic mechanism
Aspect: molecular function
Evidence codes: IEA electronic annotation

Genes annotated directly (1):
- SIRT1 (sirtuin 1): enables, IEA
